HMG box domain binding
Gallus gallus, Gene Ontology annotations

Binding to an HMG box domain, a protein domain that consists of three helices in an irregular array. HMG-box domains are found in one or more copies in HMG-box proteins, which form a large, diverse family involved in the regulation of DNA-dependent processes such as transcription, replication, and strand repair, all of which require the bending and unwinding of chromatin.

Identifier: GO:0071837
Parent terms: is a protein domain specific binding
Aspect: molecular function
Evidence codes: IEA electronic annotation

Genes annotated directly: enables, IEA (8):
DLX5, GATA3, HHEX, HOXA3, OLIG2, PAX6, POU3F3, PRRX1
